# PD120644

Organism: Homo sapiens
Source: Probes & Drugs

Targets (7):
- MAPT (microtubule associated protein tau): biochemical pActivity 4.5
- FTL (ferritin light chain): biochemical pActivity 4.6
- FFP: biochemical pActivity 5.0
- MEN1 (menin 1): biochemical pActivity 5.15
- ATG4B (autophagy related 4B cysteine peptidase): biochemical pActivity 5.07
- KMT2A (lysine methyltransferase 2A): biochemical pActivity 5.15
- PLA2G1B (phospholipase A2 group IB): biochemical pActivity 5.06
